Curated gene-disease associations, DisGeNET
Organism: Homo sapiens

Urocanase deficiency: UROC1
Urolithiasis: GGCX, APRT, SLC26A1
Urothelial Carcinoma: HRAS
Usher Syndrome, Type IF: PCDH15
Usher syndrome type 2: USH2A, PDZD7, MYO7A
Usher syndrome, type 1B: MYO7A, USH1C
Usher syndrome, type 1C: USH1C
Usher syndrome, type 1D: CDH23, PCDH15
Usher syndrome, type 1F: PCDH15
Usher syndrome, type 2C: ADGRV1, PDZD7
Uterine Diseases: CGA
Uterine leiomyosarcoma (less common): FH
VACTERL ASSOCIATION, X-LINKED: ZIC3
VACTERL ASSOCIATION, X-LINKED, WITH OR WITHOUT HYDROCEPHALUS: ZIC3, FANCB
VACTERL Association: HOXD13
VACTERL Association With Hydrocephalus: FANCB, PTEN, ZIC3
VAN DER WOUDE SYNDROME 1: IRF6, GRHL3
VAN MALDERGEM SYNDROME 1: DCHS1
VAN MALDERGEM SYNDROME 2: FAT4
VATER Association: HOXD13, PCSK5
VATER/VACTERL ASSOCIATION: TRAP1, HOXD13
VENOUS MALFORMATIONS, MULTIPLE CUTANEOUS AND MUCOSAL: TEK
VENOUS THROMBOSIS, SUSCEPTIBILITY TO: F13B
VENTRICULAR FIBRILLATION DURING MYOCARDIAL INFARCTION, SUSCEPTIBILITY TO: DPP6, SCN5A
VENTRICULAR SEPTAL DEFECT 1: GATA4
VENTRICULAR SEPTAL DEFECT 2: CITED2
VENTRICULAR SEPTAL DEFECT 3: NKX2-5
VENTRICULAR TACHYCARDIA, CATECHOLAMINERGIC POLYMORPHIC, 3: TECRL
VENTRICULAR TACHYCARDIA, CATECHOLAMINERGIC POLYMORPHIC, 4: CALM1
VENTRICULAR TACHYCARDIA, CATECHOLAMINERGIC POLYMORPHIC, 5, WITH OR WITHOUT MUSCLE WEAKNESS: TRDN
VERHEIJ SYNDROME: PUF60
VERTEBRAL ANOMALIES AND VARIABLE ENDOCRINE AND T-CELL DYSFUNCTION: TBX2
VERTEBRAL, CARDIAC, RENAL, AND LIMB DEFECTS SYNDROME 1: HAAO, KYNU
VERTEBRAL, CARDIAC, RENAL, AND LIMB DEFECTS SYNDROME 2: KYNU, HAAO
VERVERI-BRADY SYNDROME: QRICH1
VESICOURETERAL REFLUX 3: SOX17
VESICOURETERAL REFLUX 8: TNXB
VISUAL IMPAIRMENT AND PROGRESSIVE PHTHISIS BULBI: MARK3
VITAMIN B12 PLASMA LEVEL QUANTITATIVE TRAIT LOCUS 1: FUT2
VITAMIN K-DEPENDENT CLOTTING FACTORS, COMBINED DEFICIENCY OF, 1: GGCX, VKORC1
